early-onset non-syndromic cataract
Homo sapiens, GenCC gene-disease validity submissions

Identifier: MONDO:0011060

Genes (3):
- BFSP2 (beaded filament structural protein 2): moderate (autosomal recessive, Ambry Genetics)
- CRYBB3 (crystallin beta B3): limited (autosomal dominant, Ambry Genetics)
- EPHA2 (EPH receptor A2): moderate (autosomal recessive, Ambry Genetics)
